GO term: oxidoreductase activity, acting on metal ions
Species: Canis lupus familiaris
Database: Gene Ontology annotations
Description: Catalysis of an oxidation-reduction in which the oxidation state of metal ion is altered.
Identifier: GO:0016722
Parent terms: is a oxidoreductase activity
Child terms with annotated genes: oxidoreductase activity, acting on metal ions, NAD or NADP as acceptor (5); oxidoreductase activity, acting on metal ions, oxygen as acceptor (13); transmembrane ascorbate ferrireductase activity (4)
Aspect: molecular function
Evidence codes: IBA biological aspect of ancestor; IEA electronic annotation

Genes annotated directly (2):
- FRRS1 (ferric chelate reductase 1): enables, IBA; IEA
- CYBRD1 (cytochrome b reductase 1): enables, IEA

Further genes annotated to more specific terms (21):
LOC119876970 A0A8I3NVC2 CPHL1 CYB561D1 MMACHC STEAP2 A0A8I3P3K6 STEAP3 FXN CP LOC119877428 A0A8I3P4S2 LOC119878918 FTH1 MTRR LOC608550 HEPHL1 CYB561D2 CYB561A3 A0A8I3MXD9 HEPH
